Transcription factor: TFDP1 (transcription factor Dp-1)
Species: Homo sapiens
Database: ChEA3 tissue library, pancreas
Content: genes co-expressed with the factor in samples of this tissue

Co-expressed genes (300):
TCF19, FOXM1, FEN1, TUBGCP3, SSRP1, E2F8, BORA, COTL1, MCM3, MCM10, MYBL2, RACGAP1, MTHFD1, SPIN4, IFNWP19, BDNF, NCAPG2, DSCC1, E2F7, RP11-73M18.2, TUBA1B, CDC6, DSN1, NCAPH, AHSA1,
CKAP2, CAV1, KIF18A, ZW10, MCM4, DIAPH3, CDCA5, TCFL5, RFWD3, TK1, CKAP5, SHCBP1, NEMP2, CSE1L, NUDT15, TEAD4, AURKA, RP1-97D16.1, SAE1, ATAD2, CUL4A, CDCA7L, DONSON, ADRB2, FANCI,
KIFC1, PRMT5, CENPO, XXBAC-BPG246D15.9, TUBB, ATIC, NCAPD2, HNRNPA2B1, SEPHS1, WDHD1, TTI1, RP11-989E6.13, CDC25A, USP28, SNX5, GSPT1, KIF20A, CKAP2L, PLK1, CDCA4, ORC1, ALYREF, DTL, RPRD1B, TIMELESS,
ZBTB2, SRSF1, NSUN2, FADS1, TRIM25, RPA1, TOPBP1, NUP160, PCNA, GINS1, DEK, HRCT1, TPX2, CIT, CCNE1, PTDSS1, SPAG5, POGLUT3, ANAPC1, EXO1, E2F1, BIRC5, RAD54L, NAT10, RAD51,
STIP1, DROSHA, ZNF488, NCAPD3, HNRNPA3, ADSS2, SACK1D, CSNK2B, TRIP13, NOLC1, AHCY, CDC45, CDK1, ZWINT, SRSF2, FIGNL1, CCNA2, HASPIN, CCT5, PRC1, EED, MTRR, DARS2, MTA2, AC243687.1,
TMX2, TPD52L2, RRS1, CHAMP1, MCTS2, HNRNPUL2, URB2, NCAPG, NUCLEOLIN, LPAR1, PARP1, MASTL, UNG, NSDHL, PFN1, SUPT16H, MYOF, FANCE, TP53, CFL1, POLR1B, PLK4, ABCF2, RCOR1, EIF5A,
GART, MRGBP, DLAT, NUP153, YWHAB, DDIAS, TMPO, RP11-174O3.3, POLQ, NUP50, NSMAF, SPDL1, CIP2A, PAICS, INCENP, FKBPL, DCLRE1B, PA2G4, TUBA1C, CTNNBL1, PPM1G, AUNIP, RAD18, NUDCD1, FANCG,
SEPTIN10, ZBTB12, MCM2, HJURP, PCID2, ARHGAP11A, KIF24, ALG8, HNRNPAB, MELK, BMAL2, NRG1, HSF2BP, ANLN, CS, MGME1, SUSD5, C13orf42, RPE, ALKBH8, RP11-281P11.1, AC004381.6, CDCA2, BANF1, ACAT2,
PHF19, GEMIN4, NEMP1, LMNB2, TYMS, CCT7, IPO5, KIF23, E2F3, PALB2, KIF2C, AATF, CDCA8, MSH2, MTBP, ESPL1, STAU1, CTPS1, HDGF, ACOT7, STS, CD109, NDRG3, RPS3, SUZ12,
DLGAP5, CCNK, MCM6, ACACA, BUB1, CDC20, ECT2, BLM, RP11-1166P10.1, CABLES2, SMC2, CCNF, GNPNAT1, HMGA1, MRPL12, SCEL, TAP2, DNMT1, RIOX1, PRIM2, DLK2, PAK2, UHRF1, HMGB2, CENPA,
LMNB1, FADD, ACTG1P20, BYSL, PRKDC, RRM1, LRRC59, FJX1, TAF2, TSR1, RNASEH2A, RFC2, PKM, RP11-686D22.3, CDK2, TRAM2, HNRNPF, PATL1, CCT3, TMEM185B, SNX5P1, WDR76, TICRR, IRAK1, TPM3,
MTMR2, EZH2, DAXX, TSSK5P, HOXB7, DHX35, GTSE1, ACTRT3, UTP4, USP39, RP11-240B13.2, LPCAT2, RPL39L, HNRNPUL1, PPP1CA, RPAP3, KIF11, XPO5, TACC3, ZIC5, CEP55, UBE2T, BUB1B, EME1, CCNE2
